Transcription factor: LEF1 (lymphoid enhancer binding factor 1)
Species: Homo sapiens
Database: DoRothEA
Confidence scale: A (highest, curated) to E (lowest, predicted from motifs or co-expression)

Confidence A, negative mode of regulation (2):
- DSP (desmoplakin)
- CD1D (CD1d molecule)

Confidence A, positive mode of regulation (20):
AR, BIRC5, CCL7, CCND1, CDX1, CLDN2, CTNNB1, DCT, EDA, ELANE, MITF, MMP7, MYC, MYCBP, NRCAM, NT5E, RAG2, SNAI2, TBXT, TCF3
